collective
Homo sapiens, Harmonizome dataset GeneRIF Biological Term Annotations

Set type: biological term
Association: gene-biological term associations from literature-supported statements describing functions of genes
Measurement: association by literature curation

Genes (28):
ACE, ETV1, RB1, LGALS1, MIR145, MIR34A, ACVRL1, CLDN11, PDPN, CTNND1, WDPCP, ATR, MARCKS, CD44, TP53, CXCL12, LIG3, CDH1, HMOX1, ESR1, ENG, TFF3, CLDN1, TERT, CACNA1G,
PAX2, EGF, FSHR
